Transcription factor: ZFX (zinc finger protein X-linked)
Species: Homo sapiens
Database: ChEA3 tissue library, pancreas
Content: genes co-expressed with the factor in samples of this tissue

Co-expressed genes (300):
RAPGEF6, PARG, CARNMT1, ZNF180, ZNF624, SPAST, MAP2K4, ZNF614, SP3, DCUN1D1, TBCEL, AGTPBP1, CSNK1G3, SMARCA5, ZNF484, TASOR, NUP133, WAPL, EXOC6B, ZMYM4, OBI1, CRNKL1, SETX, ZFAND4, SCYL2,
DDX6, PIKFYVE, ZKSCAN2, ZNF45, MARCHF7, RPS6KC1, STAG1, CDKAL1, MIER3, ZNF81, ZNF35, ZNF518B, VCPIP1, SMU1, ZNF845, RBM12, ZFR, GABPA, ZNF267, ZBTB1, RABEP1, TRIM23, HMG20A, MYNN, OSBPL11,
AP4E1, CCSAP, MCM9, XPO4, SMARCAD1, SP4, SIKE1, MIOS, RAP2A, AFG1L, RMND5A, MED13, DDX3X, ZZZ3, RNGTT, PRKD3, RC3H2, ARMC8, ATF2, KAT14, GTF2E1, SRFBP1, SNX2, GDI2, SMCHD1,
ZBTB34, CCDC117, ZNF41, ZNF852, HBS1L, SACS, POLR2M, PANK3, NBAS, ZNF644, ZNF407, THRAP3, HACE1, WRN, MEX3C, TXNDC16, SET, TRAPPC8, ZNF510, USP9X, ZSCAN20, SCAF8, SPOPL, SAR1A, ZBTB33,
RBM15, OPA1, ZNF143, WDR43, CSNK1G1, UBXN2B, PPP6R3, ZNF286A, SNX30, ZNF184, GXYLT1, TMTC3, ZNF613, KBTBD8, SRBD1, FBXL4, WDR48, ZNF805, BIRC2, ZNF79, QRSL1, MKLN1, CEP192, OSBPL8, KLHL15,
STRBP, ZNF678, NSUN3, POLA1, DCUN1D4, CEP120, FAM169A, ZNF420, ZNF227, CDYL, ASTE1, ALS2, MALT1, RBBP5, RIC1, ACAP2, ANKRD13C, NAA35, MIB1, DYRK1A, DDX20, MFAP3, CRKL, RP2, ZNF235,
ZRANB1, DMXL1, ABHD17B, RP11-366M4.11, USP45, PDCL, NFXL1, SMARCC1, YTHDF3, LIN7C, PPP4R2, AGPS, EPS15, SOCS4, ZNF649, RARS1, ZBTB10, SMAD5, TTC21B, MFAP1, HYCC1, STRADB, SDE2, MGA, MRPS31P4,
STARD7, MSH6, NUP50, ABCB10, TMEM170B, BZW1P2, COP1, THAP9, QSER1, MAP3K1, FECH, CDK8, CASP3, USP47, DCAF17, ZSCAN29, USP25, RPAP3, MOB1A, FBXO30, GAPVD1, ZBTB24, UBE2W, ZNF260, EXOC5,
AMD1, DNAJA2, GNAI3, HSPA4, ASB7, GDAP2, PPID, WDR47, MTM1, TRIM37, NEK4, CDV3, CDC27, SBNO1, TMEM167A, YOD1, EXOC6, MINDY3, DDX59, ASCC3, DYNC1LI1, XRCC5, TMLHE, NRAS, PTAR1,
CREB1, MATR3, TLK2, SAMTOR, FAM114A2, PDS5A, ACTR8, ZNF14, NADK2, FOXN2, AQR, ZBTB44, TRAPPC13, RAP2C, HECW2, SIRT1, VPS50, STYX, TOP2B, KIAA1586, MED13L, BLOC1S5, FIG4, TRAPPC11, NSD1,
BMP2K, STXBP4, FUBP1, PGGT1B, SENP1, BBS9, NCOA4, MAN1A2, FBXO38, LRP6, MAK16, RNF20, REPS1, SHLD2, RNF138, MTREX, CDC42, NFATC3, PPP2R1B, ZNF418, METTL14, STAM2, MPHOSPH9, USP37, UBA6,
GTF2H1, KLF12, SPRTN, ZNF256, PTPN4, OMA1, ING3, AGGF1, TRUB1, DCAF12, HAUS6, ERCC6L2, URI1, UBA3, HOMER1, RELL1, EXOC2, CDC5L, MTNAP1, APPL1, ZNF879, PRIMPOL, SPTY2D1, LMBR1, XRN2
